AS11(WBbt:0003905)
Caenorhabditis elegans, WormEnrichr library Anatomic Associations WormBase 2018

Set type: genes associated with an anatomical structure

Genes (9):
- unc-53 (Adapter protein unc-53;Calponin-homology (CH) domain-containing protein)
- unc-55 (Nuclear hormone receptor unc-55)
- lin-29 (C2H2-type domain-containing protein;Zinc finger transcription factor lin-29)
- avr-15 (Ig-like domain-containing protein;Neurotransmitter-gated ion-channel transmembrane domain-containing protein)
- sng-1 (Synaptogyrin homolog 1)
- unc-42 (Homeobox protein unc-42)
- cho-1 (High-affinity choline transporter 1)
- unc-17 (Vesicular acetylcholine transporter unc-17)
- ace-2 (Carboxylic ester hydrolase)
